# ICD10:C692

Organism: Homo sapiens
Source: DISEASES (Jensen lab), knowledge channel; confidence from 1 to 5

Genes annotated directly (3):
- AADAC (arylacetamide deacetylase): confidence 5, MedlinePlus
- MYCN (MYCN proto-oncogene, bHLH transcription factor): confidence 5, MedlinePlus
- RB1 (RB transcriptional corepressor 1): confidence 5, MedlinePlus
